Gene list: Prostate Cancer
Species: Homo sapiens
Database: Enrichr library Elsevier Pathway Collection
Set type: genes taking part in a curated pathway
Resource: http://www.transgene.ru/disease-pathways/

Genes (123):
MMP7 SMAD3 MMP9 STAT1 HIF1A GNAQ MIR15A ETS1 ERG IL6R VEGFA GRP PAWR CEBPA MET CXCR4 PTGS2 TNK2 SRC GRB2 IRS1 KLK3 SMAD2 TMPRSS2 TGFB3
EP300 PRKCE ADAM9 PTEN MIR221 GADD45G MMP2 EGR1 HDAC1 IGF1 CDKN2B PRLR CDKN1B HSP90AA1 GSK3B JAK2 BAX MIR23B FGFR4 HGF IGF1R TGFB1 BIRC5 CLU SHC1
IGFBP3 GRPR STAT3 MIR101-1 CAV1 MIR23A CTNNB1 SMAD4 EZH2 MYC MAP2K2 RAF1 TP53 ABCC1 NCOA4 BIN1 IGF2 PTK2B HBEGF SP1 NKX3-1 ILK GLS FN1 BCL2
NCOA3 CASP7 TGFB2 CDK2 TGFBR2 JAK1 SRD5A1 CASP6 IL6ST AKT1 MIR106B NCOA2 MDM2 IGFBP5 STAT5A MXI1 PDPK1 PTK2 BCL2L11 MSMB CASP3 CASP9 RB1 IL6 MAP3K1
SLC39A1 TGFBR1 FGFR2 RUNX3 AR CDKN1A FGFR1 SOS1 EGFR MAPK3 EGF ITPR1 ACP3 CDK4 TGFB1I1 VDR CXCL12 MAPK1 MIR145 ERBB2 CCND1 PRL SPRY1
